Organism: Homo sapiens
Source: Comparative Toxicogenomics Database

Marker or mechanism genes (5):
- CCL22 (C-C motif chemokine ligand 22): PMID 35534561
- IFNG (interferon gamma): PMID 22617429
- IL17A (interleukin 17A): PMID 22617429
- SH2D1A (SH2 domain containing 1A): PMID 10229804
- XIAP (X-linked inhibitor of apoptosis): OMIM 308240

Disease: Lymphoproliferative Disorders
Identifier: MESH:D008232
